Organism: Mus musculus
Source: miEAA, GO Annotations indirect mature

microRNAs (1):
mmu-miR-181a-5p

microRNA set: AMP catabolic process (GO:0006196)
